Organism: Xenopus laevis
Source: Alliance of Genome Resources disease annotations
Evidence codes: IEA electronic annotation

Associated genes (74):
- abcc2.L (ATP binding cassette subfamily C member 2 L homeolog): implicated via orthology, IEA based on ABCC2 (Hsa)
- abcg2.L (ATP binding cassette subfamily G member 2 (Junior blood group) L homeolog): implicated via orthology, IEA based on ABCG2 (Hsa)
- abcg2.S (ATP binding cassette subfamily G member 2 (Junior blood group) S homeolog): implicated via orthology, IEA based on ABCG2 (Hsa)
- abl1.L (ABL proto-oncogene 1, non-receptor tyrosine kinase L homeolog): marker via orthology, IEA based on ABL1 (Hsa) | implicated via orthology, IEA based on ABL1 (Hsa)
- abl1.S (ABL proto-oncogene 1, non-receptor tyrosine kinase S homeolog): implicated via orthology, IEA based on ABL1 (Hsa) | marker via orthology, IEA based on ABL1 (Hsa)
- ace.L (angiotensin I converting enzyme L homeolog): marker via orthology, IEA based on ACE (Hsa)
- agt.L (angiotensinogen L homeolog): marker via orthology, IEA based on AGT (Hsa)
- agt.S (angiotensinogen S homeolog): marker via orthology, IEA based on AGT (Hsa)
- akt1.L (AKT serine/threonine kinase 1 L homeolog): implicated via orthology, IEA based on AKT1 (Hsa)
- akt1.S (AKT serine/threonine kinase 1 S homeolog): implicated via orthology, IEA based on AKT1 (Hsa)
- bcr.L (BCR, RhoGEF and GTPase activating protein L homeolog): implicated via orthology, IEA based on BCR (Hsa)
- bcr.S (BCR, RhoGEF and GTPase activating proteinS homeolog): implicated via orthology, IEA based on BCR (Hsa)
- casp6.L (caspase 6 L homeolog): marker via orthology, IEA based on CASP6 (Hsa)
- cd36.L (CD36 molecule (CD36 blood group) L homeolog): marker via orthology, IEA based on CD36 (Hsa)
- cd36.S (CD36 molecule (CD36 blood group) S homeolog): marker via orthology, IEA based on CD36 (Hsa)
- cd40.L (CD40 molecule, TNF receptor superfamily member 5 L homeolog): marker via orthology, IEA based on CD40 (Hsa)
- cd40.S (CD40 molecule, TNF receptor superfamily member 5 S homeolog): marker via orthology, IEA based on CD40 (Hsa)
- crkl.L (v-crk avian sarcoma virus CT10 oncogene homolog-like L homeolog): implicated via orthology, IEA based on CRKL (Hsa)
- crkl.S (v-crk avian sarcoma virus CT10 oncogene homolog-like S homeolog): implicated via orthology, IEA based on CRKL (Hsa)
- cyp1a1.L (cytochrome P450 family 1 subfamily A member 1 L homeolog): implicated via orthology, IEA based on CYP1A1 (Hsa)
- cyp1a1.S (cytochrome P450 family 1 subfamily A member 1 S homeolog): implicated via orthology, IEA based on CYP1A1 (Hsa)
- cyp3a5.L (cytochrome P450 family 3 subfamily A member 5 L homeolog): implicated via orthology, IEA based on CYP3A5 (Hsa)
- dnmt1.L (DNA methyltransferase 1 L homeolog): marker via orthology, IEA based on DNMT1 (Hsa)
- dnmt1.S (DNA methyltransferase 1 S homeolog): marker via orthology, IEA based on DNMT1 (Hsa)
- dnmt3a.L (DNA (cytosine-5-)-methyltransferase 3 alpha L homeolog): marker via orthology, IEA based on DNMT3A (Hsa)
- dnmt3a.S (DNA (cytosine-5-)-methyltransferase 3 alpha S homeolog): marker via orthology, IEA based on DNMT3A (Hsa)
- e2f1.L (E2F transcription factor 1 L homeolog): marker via orthology, IEA based on E2F1 (Hsa)
- e2f1.S (E2F transcription factor 1 S homeolog): marker via orthology, IEA based on E2F1 (Hsa)
- ercc1.L (excision repair cross-complementation group 1 L homeolog): implicated via orthology, IEA based on ERCC1 (Hsa)
- ercc2.L (excision repair cross-complementation group 2 L homeolog): implicated via orthology, IEA based on ERCC2 (Hsa)
- ezh2.L (enhancer of zeste 2 polycomb repressive complex 2 subunit L homeolog): marker via orthology, IEA based on EZH2 (Hsa)
- ezh2.S (enhancer of zeste 2 polycomb repressive complex 2 subunit S homeolog): marker via orthology, IEA based on EZH2 (Hsa)
- fas.S (Fas cell surface death receptor S homeolog): implicated via orthology, IEA based on FAS (Hsa)
- faslg.L (Fas ligand L homeolog): implicated via orthology, IEA based on FASLG (Hsa)
- faslg.S (Fas ligand S homeolog): implicated via orthology, IEA based on FASLG (Hsa)
- fgfr3.L (fibroblast growth factor receptor 3 (achondroplasia, thanatophoric dwarfism) L homeolog): marker via orthology, IEA based on FGFR3 (Hsa)
- fgfr3.S (fibroblast growth factor receptor 3 (achondroplasia, thanatophoric dwarfism) S homeolog): marker via orthology, IEA based on FGFR3 (Hsa)
- gab2.L (GRB2 associated binding protein 2 L homeolog): marker via orthology, IEA based on GAB2 (Hsa)
- gab2.S (GRB2 associated binding protein 2 S homeolog): marker via orthology, IEA based on GAB2 (Hsa)
- gfi1.L (growth factor independent 1 transcription repressor L homeolog): marker via orthology, IEA based on GFI1 (Hsa)
- gfi1.S (growth factor independent 1 transcription repressor S homeolog): marker via orthology, IEA based on GFI1 (Hsa)
- gfi1b.L (growth factor independent 1B transcription repressor L homeolog): marker via orthology, IEA based on GFI1B (Hsa)
- gpx1.L (glutathione peroxidase 1 L homeolog): implicated via orthology, IEA based on GPX1 (Hsa)
- gpx1.S (glutathione peroxidase 1 S homeolog): implicated via orthology, IEA based on GPX1 (Hsa)
- hmox1.L (heme oxygenase 1 L homeolog): marker via orthology, IEA based on HMOX1 (Hsa)
- hmox1.S (heme oxygenase 1 S homeolog): marker via orthology, IEA based on HMOX1 (Hsa)
- il10.L (interleukin 10 L homeolog): implicated via orthology, IEA based on IL10 (Hsa)
- il10.S (interleukin 10 S homeolog): implicated via orthology, IEA based on IL10 (Hsa)
- il1b.L (interleukin 1 beta L homeolog): marker via orthology, IEA based on IL1B (Hsa)
- il1b.S (interleukin 1 beta S homeolog): marker via orthology, IEA based on IL1B (Hsa)
- mdm2.L (MDM2 proto-oncogene L homeolog): implicated via orthology, IEA based on MDM2 (Hsa)
- mdm2.S (MDM2 proto-oncogene S homeolog): implicated via orthology, IEA based on MDM2 (Hsa)
- mthfr.L (methylenetetrahydrofolate reductase (NAD(P)H) L homeolog): implicated via orthology, IEA based on MTHFR (Hsa)
- mthfr.S (methylenetetrahydrofolate reductase (NAD(P)H) S homeolog): implicated via orthology, IEA based on MTHFR (Hsa)
- nqo1.L (NAD(P)H dehydrogenase, quinone 1 L homeolog): implicated via orthology, IEA based on NQO1 (Hsa)
- pecam1.L (platelet and endothelial cell adhesion molecule 1 L homeolog): marker via orthology, IEA based on PECAM1 (Hsa)
- pecam1.S (platelet and endothelial cell adhesion molecule 1 S homeolog): marker via orthology, IEA based on PECAM1 (Hsa)
- smad10.L (SMAD family member 10 L homeolog): marker via orthology, IEA based on SMAD4 (Hsa)
- smad10.S (SMAD family member 10 S homeolog): marker via orthology, IEA based on SMAD4 (Hsa)
- smad4.L (SMAD family member 4 L homeolog): marker via orthology, IEA based on SMAD4 (Hsa)
- smad4.S (SMAD family member 4 S homeolog): marker via orthology, IEA based on SMAD4 (Hsa)
- srsf1.L (serine/arginine-rich splicing factor 1 L homeolog): marker via orthology, IEA based on SRSF1 (Hsa)
- srsf1.S (serine/arginine-rich splicing factor 1 S homeolog): marker via orthology, IEA based on SRSF1 (Hsa)
- tcn2.L (transcobalamin 2 L homeolog): marker via orthology, IEA based on TCN2 (Hsa)
- tcn2.S (transcobalamin 2 S homeolog): marker via orthology, IEA based on TCN2 (Hsa)
- tert.L (telomerase reverse transcriptase L homeolog): marker via orthology, IEA based on TERT (Hsa)
- tgfb1.L (transforming growth factor beta 1 L homeolog): marker via orthology, IEA based on TGFB1 (Hsa)
- tgfb1.S (transforming growth factor beta 1 S homeolog): marker via orthology, IEA based on TGFB1 (Hsa)
- usp15.L (ubiquitin specific peptidase 15 L homeolog): marker via orthology, IEA based on USP15 (Hsa)
- usp15.S (ubiquitin specific peptidase 15 S homeolog): marker via orthology, IEA based on USP15 (Hsa)
- vegfa.L (vascular endothelial growth factor A L homeolog): implicated via orthology, IEA based on VEGFA (Hsa)
- vegfa.S (vascular endothelial growth factor A S homeolog): implicated via orthology, IEA based on VEGFA (Hsa)
- xrcc1.L (X-ray repair complementing defective repair in Chinese hamster cells 1 L homeolog): implicated via orthology, IEA based on XRCC1 (Hsa)
- xrcc1.S (X-ray repair complementing defective repair in Chinese hamster cells 1 S homeolog): implicated via orthology, IEA based on XRCC1 (Hsa)

Disease: chronic myeloid leukemia
A myeloid leukemia that is characterized by over production of white blood cells.
Identifier: DOID:8552
Synonyms: chronic granulocytic leukaemia; chronic granulocytic leukemia; chronic granulocytic leukemias; chronic myelocytic leukemia; chronic myelocytic leukemias; chronic myelogenous leukaemia
Parent terms: is a myeloid neoplasm; is a myeloid leukemia
